# Mesenteric Ischemia

Organism: Homo sapiens
Source: Rat Genome Database disease ontology annotations
Evidence codes: EXP inferred from experiment; ISO sequence orthology

Ischemic tissue injury produced by insufficient perfusion of intestinal tissue by the MESENTERIC CIRCULATION (i.e., CELIAC ARTERY; SUPERIOR MESENTERIC ARTERY; INFERERIOR MESENTERIC ARTERY; and MESENTERIC VEINS). It can progress from ISCHEMIA; EDEMA; and GANGRENE of the bowel wall to PERITONITIS and cardiovascular collapse.

Genes annotated directly (4):
- GP1BB (glycoprotein Ib platelet subunit beta): ISO PMID:17095718
- F2 (coagulation factor II, thrombin): EXP from CTD PMID:24282370
- F5 (coagulation factor V): EXP from CTD PMID:24282370
- PF4 (platelet factor 4): ameliorates, ISO PMID:23568488

Identifier: DOID:9004082
Synonyms: Acute Mesenteric Arterial Embolus; Acute Mesenteric Arterial Thrombosis; Mesenteric Ischemias; Mesenteric Vascular Insufficiencies; Mesenteric Vascular Insufficiency; Mesenteric Venous Thromboses
Parent terms: is a vascular disease; is a intestinal disease; is a Peritoneal Diseases
